# L-tyrosine transmembrane transporter activity

Organism: Schizosaccharomyces pombe
Source: Gene Ontology annotations
Aspect: molecular function
Evidence codes: IBA biological aspect of ancestor; IMP mutant phenotype

Enables the transfer of L-tyrosine from one side of a membrane to the other. L-tyrosine is 2-amino-3-(4-hydroxyphenyl)propanoic acid.

Genes annotated directly (1):
- avt5 (vacuolar amino acid transmembrane transporter Avt5): enables, IMP PMID:20388511; IBA

Identifier: GO:0005302
Synonyms: L-tyrosine permease activity
Parent terms: is a aromatic amino acid transmembrane transporter activity; is a L-amino acid transmembrane transporter activity
